Organism: Mus musculus
Source: MSigDB 2026.2.Mm, GO biological process

Members (6):
Cartpt, Chrm3, Ffar3, Nos1ap, Srebf1, Tpm1

Gene set: GOBP_REGULATION_OF_HEART_RATE_BY_CHEMICAL_SIGNAL
regulation of heart rate by chemical signal
Exact source: GO:0003062
